# Tetracaine hydrochloride

Organism: Homo sapiens
Source: DSigDB
Evidence: text mining of abstracts

Genes named with it (2):
- RYR1 (ryanodine receptor 1): PMID 21624373, 21825024, 24905510, 21613275, 20056922, 20056922
- SCD (stearoyl-CoA desaturase): PMID 21825024, 21825024, 21881003, 21881003, 20971119
